Primary Ciliary Dyskinesia
Homo sapiens, DisGeNET, curated associations

UMLS: C4551720
Class: Disease or Syndrome

Associated genes (47):
- DNAI1 (dynein axonemal intermediate chain 1): score 0.60; GENOMICS_ENGLAND; 0 papers
- DNAAF3 (dynein axonemal assembly factor 3): score 0.59; GENOMICS_ENGLAND, ORPHANET; 1 papers
- DNAAF11 (dynein axonemal assembly factor 11): score 0.56; GENOMICS_ENGLAND, ORPHANET; 1 papers
- DNAH9 (dynein axonemal heavy chain 9): score 0.54; GENOMICS_ENGLAND, ORPHANET; 2 papers
- DRC4 (dynein regulatory complex subunit 4): score 0.53; GENOMICS_ENGLAND, ORPHANET; 2 papers
- ODAD1 (outer dynein arm docking complex subunit 1): score 0.53; GENOMICS_ENGLAND, ORPHANET; 2 papers
- DNAAF19 (dynein axonemal assembly factor 19): score 0.53; GENOMICS_ENGLAND, ORPHANET; 1 papers
- CFAP300 (cilia and flagella associated protein 300): score 0.52; GENOMICS_ENGLAND, ORPHANET; 2 papers
- DRC2 (dynein regulatory complex subunit 2): score 0.52; GENOMICS_ENGLAND, ORPHANET; 2 papers
- CFAP298 (cilia and flagella associated protein 298): score 0.51; GENOMICS_ENGLAND, ORPHANET; 1 papers
- GAS2L2 (growth arrest specific 2 like 2): score 0.51; GENOMICS_ENGLAND, ORPHANET; 2 papers
- DNAH5 (dynein axonemal heavy chain 5): score 0.40; GENOMICS_ENGLAND; 0 papers
- DNAH11 (dynein axonemal heavy chain 11): score 0.40; GENOMICS_ENGLAND; 0 papers
- CCDC40 (coiled-coil domain 40 molecular ruler complex subunit): score 0.37; GENOMICS_ENGLAND; 0 papers
- RSPH1 (radial spoke head component 1): score 0.36; ORPHANET; 1 papers
- RSPH9 (radial spoke head component 9): score 0.36; GENOMICS_ENGLAND; 0 papers
- ZMYND10 (zinc finger MYND-type containing 10): score 0.35; ORPHANET; 2 papers
- CCDC39 (coiled-coil domain 39 molecular ruler complex subunit): score 0.35; GENOMICS_ENGLAND; 0 papers
- RPGR (retinitis pigmentosa GTPase regulator): score 0.34; ORPHANET; 0 papers
- DNAI2 (dynein axonemal intermediate chain 2): score 0.34; GENOMICS_ENGLAND; 0 papers
- ODAD3 (outer dynein arm docking complex subunit 3): score 0.34; ORPHANET; 1 papers
- DNAAF1 (dynein axonemal assembly factor 1): score 0.33; GENOMICS_ENGLAND; 0 papers
- DNAAF6 (dynein axonemal assembly factor 6): score 0.33; ORPHANET; 1 papers
- RSPH4A (radial spoke head component 4A): score 0.33; GENOMICS_ENGLAND; 0 papers
- FOXJ1 (forkhead box J1): score 0.32; ORPHANET; 1 papers
- DNAH1 (dynein axonemal heavy chain 1): score 0.32; ORPHANET; 1 papers
- DNAAF5 (dynein axonemal assembly factor 5): score 0.32; ORPHANET; 1 papers
- ODAD2 (outer dynein arm docking complex subunit 2): score 0.32; ORPHANET; 1 papers
- SPEF2 (sperm flagellar and cilia associated 2): score 0.32; ORPHANET; 1 papers
- DRC1 (dynein regulatory complex subunit 1): score 0.32; ORPHANET; 1 papers
- DNAAF4 (dynein axonemal assembly factor 4): score 0.32; ORPHANET; 1 papers
- CFAP221 (cilia and flagella associated protein 221): score 0.32; ORPHANET; 1 papers
- DNAJB13 (DnaJ heat shock protein family (Hsp40) member B13): score 0.32; ORPHANET; 1 papers
- SPAG1 (sperm associated antigen 1): score 0.31; ORPHANET; 1 papers
- OFD1 (OFD1 centriole and centriolar satellite protein): score 0.31; ORPHANET; 0 papers
- CCNO (cyclin O): score 0.31; ORPHANET; 2 papers
- STK36 (serine/threonine kinase 36): score 0.31; ORPHANET; 1 papers
- HYDIN (HYDIN axonemal central pair apparatus protein): score 0.31; ORPHANET; 1 papers
- DNAAF2 (dynein axonemal assembly factor 2): score 0.31; GENOMICS_ENGLAND; 0 papers
- ODAD4 (outer dynein arm docking complex subunit 4): score 0.31; ORPHANET; 1 papers
- DNAL1 (dynein axonemal light chain 1): score 0.31; GENOMICS_ENGLAND; 0 papers
- RSPH3 (radial spoke head 3): score 0.31; ORPHANET; 1 papers
- MCIDAS (multiciliate differentiation and DNA synthesis associated cell cycle protein): score 0.31; ORPHANET; 1 papers
- RPGRIP1L (RPGRIP1 like): score 0.30; CTD; 2 papers
- IFT122 (intraflagellar transport 122): score 0.30; CTD; 1 papers
- INPP5E (inositol polyphosphate-5-phosphatase E): score 0.30; CTD; 2 papers
- LRRC56 (leucine rich repeat containing 56): score 0.30; ORPHANET; 1 papers
